GO term: procambium histogenesis
Species: Arabidopsis thaliana
Database: Gene Ontology annotations
Description: The formation of the primary meristem or meristematic tissue that gives rise to the primary vascular tissue.
Identifier: GO:0010067
Parent terms: is a primary meristem tissue development
Aspect: biological process
Evidence codes: IBA biological aspect of ancestor; IDA direct assay; IEA electronic annotation; IEP expression pattern; IMP mutant phenotype; ISS sequence or structural similarity

Genes annotated directly (10):
- PXY (Leucine-rich repeat protein kinase family protein): involved in, IDA PMID:17570668
- CLE44 (CLAVATA3/ESR-RELATED 44): involved in, IDA PMID:18812507
- AT3G15380 (Plasma-membrane choline transporter family protein): involved in, IMP PMID:25008948
- AT1G08590 (Leucine-rich receptor-like protein kinase family protein): involved in, ISS PMID:17570668
- CLE41 (CLAVATA3/ESR-RELATED 41): involved in, IDA PMID:18812507
- CVP2 (DNAse I-like superfamily protein): acts upstream of or within, IMP PMID:15100402
- HCA2 (Dof-type zinc finger DNA-binding family protein): acts upstream of or within, IMP PMID:19915089 | involved in, IBA
- HB-8 (homeobox-leucine zipper protein ATHB-8): acts upstream of or within, IEP PMID:19726572
- AT4G28650 (Leucine-rich repeat transmembrane protein kinase family protein): involved in, ISS PMID:17570668
- WOX4 (WUSCHEL related homeobox 4): acts upstream of or within, IMP PMID:20729381 | involved in, IEA
